Organism: Bos taurus
Source: Gene Ontology annotations
Aspect: molecular function
Evidence codes: IBA biological aspect of ancestor; IEA electronic annotation; ISS sequence or structural similarity

Genes annotated directly (6):
- ENOSF1 (enolase superfamily member 1): enables, IBA; IEA
- NAXD (NAD(P)HX dehydratase): enables, IEA
- L3HYPDH (trans-L-3-hydroxyproline dehydratase): enables, IEA; ISS; IBA
- CA11 (carbonic anhydrase 11): enables, IBA
- CA10 (carbonic anhydrase 10): enables, IBA
- TGDS (TDP-glucose 4,6-dehydratase): enables, IEA

Further genes annotated to more specific terms (49):
ACO1, ACO2, ALAD, ALOX15, APIP, CA1, CA12, CA13, CA14, CA2, CA3, CA4, CA5A, CA5B, CA6, CA7, CA8, CA9, CBS, CYP1A1, CYP1A2, ECHDC2, ECHS1, EHHADH, ENO1,
ENO2, ENO3, ENO4, FASN, FH, GATD1, GMDS, HACD1, HACD2, HACD3, HACD4, HADHA, HSD17B4, HTD2, IREB2, LOC100847874, LOC784254, PARK7, PCBD1, PTGIS, TBXAS1, TXNDC15, UROC1, UROS

GO term: hydro-lyase activity
Catalysis of the cleavage of a carbon-oxygen bond by elimination of water.
Identifier: GO:0016836
Parent terms: is a carbon-oxygen lyase activity
Child terms with annotated genes: aconitate hydratase activity (3); carbonate dehydratase activity (17); cystathionine beta-synthase activity (1); enoyl-CoA hydratase activity (10); fumarate hydratase activity (1); phosphopyruvate hydratase activity (4); porphobilinogen synthase activity (1); uroporphyrinogen-III synthase activity (1); 4-alpha-hydroxytetrahydrobiopterin dehydratase activity (2); GDP-mannose 4,6-dehydratase activity (1); dTDP-glucose 4,6-dehydratase activity (1); urocanate hydratase activity (1); cyanamide hydratase activity (4); (3R)-hydroxyacyl-[acyl-carrier-protein] dehydratase activity (1); glyoxalase III activity (2); 3alpha,7alpha,12alpha-trihydroxy-5beta-cholest-24-enoyl-CoA hydratase activity (1); methylthioribulose 1-phosphate dehydratase activity (1); ATP-dependent NAD(P)H-hydrate dehydratase activity (1); L-fuconate dehydratase activity (1); trans-L-3-hydroxyproline dehydratase activity (1); UDP-glucose 4,6-dehydratase activity (1); hydroperoxy icosatetraenoate dehydratase activity (5); glyoxalase (glycolic acid-forming) activity (1)
